Organism: Escherichia coli K-12
Source: Gene Ontology annotations
Aspect: biological process
Evidence codes: IMP mutant phenotype

Genes annotated directly (1):
- cycA (D-serine/alanine/glycine:H(+)symporter): acts upstream of or within, IMP PMID:15221223

GO term: beta-alanine transport
The directed movement of beta-alanine, 3-aminopropanoic acid, into, out of or within a cell, or between cells, by means of some agent such as a transporter or pore.
Identifier: GO:0001762
Parent terms: is a neutral amino acid transport; is a carboxylic acid transport; is a nitrogen compound transport
